vesicle scission
Sus scrofa, Gene Ontology annotations

The membrane scission process that is the final step in the formation of a vesicle, leading to separation from its parent membrane. Vesicle scission involves the constriction of a neck-forming protein complex, consisting e.g. of dynamin, around the budded membrane, leading to vesicle closure during its separation from the parent membrane.

Identifier: GO:0099050
Parent terms: is a membrane fission
Aspect: biological process
Evidence codes: IEA electronic annotation

Genes annotated directly (2):
- DNM1 (dynamin 1): involved in, IEA
- DNM2 (dynamin 2): involved in, IEA
